PXMP4 (Homo sapiens): relations recorded in curated interaction databases

PXMP4 interacts with ESR2 (BioGRID) [PMID 29509190]; PEX19 (IntAct/BioGRID/HPRD) [PMID 10704444, 14709540]; PGAM2 (BioGRID) [PMID 33961781].